Transcription factor: ZNF117 (zinc finger protein 117)
Species: Homo sapiens
Database: ChEA3 tissue library, fibroblast
Content: genes co-expressed with the factor in samples of this tissue

Co-expressed genes (300):
CTD-2008P7.5, WSB1, RPS23P3, RP11-340I6.5, GTF2IP14, RP1-228H13.2, VPS13B, CNTNAP3, NMBR, SLC25A5P4, RP11-101B14.1, COL4A4, RP11-420C9.1, CNTNAP3B, PSMC1P12, RP11-405F3.2, COL4A3, RP11-550I15.1, ZBED5, CTC-250P20.2, UBXN2B, MDM4, AIMP1P1, NPHP3, CD200,
RBMXL1, MYRF, NCAPGP2, ZNF280D, POGZ, RGPD4, JMJD1C, PNMA2, RPL35P8, RP11-567O18.1, DMTF1, TUT4, MLLT10, GPATCH2L, ZNF587, TMC3, RPS12P24, DNAJC24, ZNF562, MKRN2OS, RPS24P17, EPB41L4A, SYNPO, CHD2, OGT,
PKP2, BTF3P13, L3MBTL1, EIF4G3, OR2A1, RP1-303A1.1, RP11-129H15.1, GOLGB1, BPTF, FAM106A, MYH10, ATP5PBP3, SACK1F, ADGRG2, RP11-548N1.1, CH17-5A7.1, GTF2IP5, ERV3-1, ZNF681, MIA-RAB4B, MYSM1, VPS13A, HELB, CEP83, RP11-263C24.3,
MBD5, ZNF532, ZSCAN30, DRC5, PGBD2, AC121251.1, ZNF708, TNIK, TBC1D31, SEPTIN14P17, FCF1P5, RRN3P1, KB-67B5.12, ANKLE1, PRKAB2, RPL7P30, PCDH11X, ZNF621, NKTR, NLRP5, CTD-2230M5.3, EIF3EP2, BMS1P1, TAB3, SLC6A4,
HERC2P9, FGD6, FNBP4, GNRH1, UBN2, LINC02210, FBXL2, ARHGAP8, ZNF141, DMD, ALDH1A2, TMEM161BP1, BAZ2B, SCAF11, CPLANE1, NLRP12, RP11-673D15.9, LRIG2, MAST1, SETD5, INTU, TTLL7, CD244, HLA-L, BTBD19,
PIK3C2A, PLEKHH1, SLC25A38P1, ETNK1, YWHAQP5, OR10A2, RP11-153M7.3, CELA2A, MYO5C, FAM110C, OGA, DAPK1, KANSL1, NPIPB5, ATRX, ZBTB44, MRPL15P1, GNG7, OR4A14P, ZNF292, PCDHA10, EP400P1, TRIM52, SLC19A3, ATCAY,
RAPGEF2, CEACAM22P, CTD-2623N2.3, ZNF850, SRSF11, TIA1, CTB-134H23.3, POTEH, ITPR2, HIVEP1, ZNF419, TSPAN8, RP11-536C10.3, AC008280.1, SEC14L4, RSPH10B, TNFSF14, RSPH10B2, NPPB, SNX13, CTCFL, NYAP2, ZNF793, CFAP69, VSIG1,
CFH, WHAMMP2, RGPD6, SIDT1, RNF125, ANKRD44, ZNF789, UPF2, N4BP2L2, SCAI, POU5F1P4, ANKRD6, ZNF518A, CFAP97D1, PCDHA4, MBTD1, GNG4, C4BPB, KMT2A, SUCLA2P2, SERPINA10, TASL, RENBP, OR10A4, MTRNR2L10,
SPN, ZMAT1, ARL11, ATF7IP, GGT6, SYNE4, EYS, MYO1F, MKRN9P, ZNF154, NMD3P2, RP11-415I12.2, MEFV, HYAL4, CCDC122, CYP46A1, RPS3P7, ZNF43, RP11-463H24.1, ABHD18, KCNB1, HYDIN, FAM221A, HELZ, OR1K1,
RFX7, RASSF6, ZNF665, CTD-2319I12.3, RP11-11C20.1, RPS6P7, GNAL, IKZF3, NPIPA7, SPATA6L, NPFFR2, SLC13A3, KDM6A, GATA4, EVI5, SH2D3A, AGXT, ZNF814, L3MBTL3, NIBAN3, ZDHHC8BP, PLEKHA5, BNIP3P17, CDH10, GATA5,
DPYSL2, DOCK7, RP11-809N15.3, RPSAP2, ANKRD10, RPS5P7, ZNF429, OR7E12P, AHSA2P, RAB11FIP4, CACNB4, ARGLU1, ARHGAP28, RBM26, MTND4P16, NSUN5P1, LUC7L3, ZNF37BP, MYH13, FAM120B, PDE6A, AC073551.1, PRR19, PRR27, BRWD3,
S100PBP, STARD5, CCDC144A, ARHGEF4, RP5-1000K24.2, ABI2, NOS1, DBT, NF1, HAMP, TOM1L1, RP11-420H19.3, ADA2, MDM2, BRWD1, RASGRP4, PRKX, MYORG, COX18, CCDC30, RP11-1212A22.4, DIRAS2, GP6, TMPRSS2, RP11-346I3.2
